# UV protection

Organism: Arabidopsis thaliana
Source: Gene Ontology annotations
Aspect: biological process
Evidence codes: IBA biological aspect of ancestor; IDA direct assay; IEA electronic annotation; IGI genetic interaction; IMP mutant phenotype

Any process in which an organism or cell protects itself from ultraviolet radiation (UV), which may also result in resistance to repeated exposure to UV.

Genes annotated directly (11):
- AT2G42690 (alpha/beta-Hydrolases superfamily protein): involved in, IMP PMID:15181214
- RAD23A (Rad23 UV excision repair protein family): involved in, IMP PMID:29283431
- RAD23C (Rad23 UV excision repair protein family): involved in, IMP PMID:29283431
- RAD23B (Rad23 UV excision repair protein family): involved in, IMP PMID:29283431
- RAD4 (DNA repair protein Rad4 family): involved in, IMP PMID:29283431
- AT3G48900 (single-stranded DNA endonuclease family protein): involved in, IGI with AT1G01880 PMID:26704385; IBA; IEA
- POLH (Y-family DNA polymerase H): involved in, IGI PMID:16857217; IEA
- PHR1: acts upstream of or within, IMP PMID:8990208 | involved in, IEA
- AT1G01880 (5'-3' exonuclease family protein): involved in, IGI with AT3G48900 PMID:26704385; IBA; IEA
- PTAC12 (plastid transcriptionally active 12): involved in, IMP PMID:29283431
- BES1 (Brassinosteroid signaling positive regulator (BZR1) family protein): acts upstream of or within, IDA PMID:32796123

Identifier: GO:0009650
Synonyms: ultraviolet protection
Parent terms: is a response to UV
